Organism: Drosophila melanogaster
Source: Alliance of Genome Resources disease annotations
Evidence codes: IEA electronic annotation

Associated genes (8):
- btv (beethoven): implicated via orthology, IEA based on Dync2h1 (Mmu)
- Fur2 (Furin 2): implicated via orthology, IEA based on Pcsk5 (Mmu)
- Oseg2 (Outer segment 2): implicated via orthology, IEA based on Ift172 (Mmu)
- Qsox3 (Quiescin sulfhydryl oxidase 3): implicated via orthology, IEA based on Qsox1 (Mmu)
- hh (hedgehog): marker via orthology, IEA based on Shh (Rno)
- Qsox1 (Quiescin sulfhydryl oxidase 1): implicated via orthology, IEA based on Qsox1 (Mmu)
- Qsox4 (Quiescin sulfhydryl oxidase 4): implicated via orthology, IEA based on Qsox1 (Mmu)
- Qsox2 (Quiescin sulfhydryl oxidase 2): implicated via orthology, IEA based on Qsox1 (Mmu)

Further genes annotated to more specific terms (1):
- opa (odd paired)

Disease: VACTERL association
A syndrome that is characterized by the presence of at least three of the following: vertebral defects, anal atresia, cardiac defects, tracheo-esophageal fistula, renal anomalies, and limb abnormalities.
Identifier: DOID:14679
Synonyms: VACTEL association; VACTERL/VATER association; VACTERL Syndrome; VATER Association; Vertebral Anal Tracheoesophageal Esophageal Radial anomalies; vertebral defects, anal atresia, tracheoesophageal fistula with esophageal atresia, and radial dysplasia
Parent terms: is a imperforate anus; is a congenital heart disease; is a syndrome; is a Congenital Limb Deformities; is a Tracheoesophageal Fistula
Child terms with annotated genes: X-linked VACTERL association (1)
